# regulation of double-strand break repair via homologous recombination (GO:0010569)

Organism: Homo sapiens
Source: miEAA, GO Annotations indirect mature

microRNAs (330):
hsa-miR-4733-3p, hsa-miR-4672, hsa-miR-550a-3-5p, hsa-miR-92a-1-5p, hsa-miR-891a-3p, hsa-miR-4735-5p, hsa-miR-371b-5p, hsa-miR-17-5p, hsa-miR-518e-5p, hsa-miR-384, hsa-miR-138-5p, hsa-miR-338-5p, hsa-miR-193b-3p, hsa-miR-6821-3p, hsa-miR-518f-5p, hsa-miR-299-3p, hsa-let-7b-5p, hsa-miR-4731-3p, hsa-miR-186-5p, hsa-miR-4454, hsa-miR-3187-3p, hsa-miR-424-5p, hsa-miR-4529-5p, hsa-miR-19b-3p, hsa-miR-106b-5p,
hsa-miR-6780a-5p, hsa-miR-6131, hsa-miR-7977, hsa-miR-3675-3p, hsa-miR-320a-3p, hsa-miR-328-3p, hsa-miR-1277-5p, hsa-miR-1207-5p, hsa-miR-107, hsa-miR-137-3p, hsa-miR-575, hsa-miR-130b-3p, hsa-miR-4773, hsa-miR-4477b, hsa-miR-6840-3p, hsa-miR-372-5p, hsa-miR-7-5p, hsa-miR-4294, hsa-miR-4786-5p, hsa-miR-3685, hsa-miR-661, hsa-miR-100-5p, hsa-miR-4661-5p, hsa-miR-6771-3p, hsa-miR-6877-3p,
hsa-miR-4524b-5p, hsa-miR-3941, hsa-miR-3174, hsa-miR-4724-5p, hsa-miR-30d-5p, hsa-miR-612, hsa-miR-1277-3p, hsa-miR-7703, hsa-miR-24-3p, hsa-miR-590-3p, hsa-miR-297, hsa-miR-548f-3p, hsa-miR-223-3p, hsa-miR-149-3p, hsa-miR-6502-5p, hsa-miR-3926, hsa-miR-6838-5p, hsa-miR-377-3p, hsa-miR-147a, hsa-miR-5700, hsa-miR-4282, hsa-miR-4668-3p, hsa-miR-548s, hsa-miR-670-3p, hsa-miR-1289,
hsa-miR-550a-5p, hsa-miR-23b-3p, hsa-miR-3192-5p, hsa-miR-99b-5p, hsa-miR-383-3p, hsa-miR-373-5p, hsa-miR-4325, hsa-miR-545-5p, hsa-miR-32-5p, hsa-miR-663b, hsa-miR-15b-5p, hsa-miR-3672, hsa-miR-18b-5p, hsa-miR-6771-5p, hsa-miR-6847-3p, hsa-miR-498-5p, hsa-miR-3689b-3p, hsa-miR-603, hsa-miR-3658, hsa-miR-378a-5p, hsa-miR-3124-3p, hsa-miR-133a-5p, hsa-miR-523-5p, hsa-miR-4728-5p, hsa-miR-490-3p,
hsa-miR-6785-5p, hsa-miR-1228-3p, hsa-miR-4487, hsa-miR-4705, hsa-miR-519a-5p, hsa-miR-6767-3p, hsa-miR-4793-3p, hsa-miR-3925-5p, hsa-miR-548v, hsa-miR-6073, hsa-miR-26a-5p, hsa-miR-4252, hsa-miR-9-5p, hsa-miR-323a-3p, hsa-miR-199b-5p, hsa-miR-6719-3p, hsa-miR-4710, hsa-miR-6499-3p, hsa-miR-20a-5p, hsa-miR-197-3p, hsa-miR-1226-3p, hsa-miR-20b-5p, hsa-miR-7856-5p, hsa-miR-25-3p, hsa-miR-195-5p,
hsa-miR-2278, hsa-miR-615-3p, hsa-miR-98-5p, hsa-miR-7855-5p, hsa-miR-21-5p, hsa-miR-3667-5p, hsa-miR-6790-3p, hsa-miR-508-5p, hsa-miR-4691-3p, hsa-miR-1251-5p, hsa-miR-124-3p, hsa-miR-4712-5p, hsa-miR-6799-5p, hsa-miR-103a-3p, hsa-miR-371a-5p, hsa-miR-548e-3p, hsa-miR-346, hsa-miR-769-5p, hsa-miR-3689a-3p, hsa-miR-369-3p, hsa-miR-30b-5p, hsa-miR-4490, hsa-miR-4657, hsa-miR-3924, hsa-miR-362-3p,
hsa-miR-519b-5p, hsa-miR-558, hsa-miR-548az-3p, hsa-miR-4775, hsa-miR-6746-5p, hsa-miR-548a-3p, hsa-miR-5580-3p, hsa-miR-92b-3p, hsa-miR-5089-3p, hsa-miR-1301-3p, hsa-miR-187-5p, hsa-miR-155-5p, hsa-miR-4309, hsa-miR-6813-3p, hsa-miR-19a-3p, hsa-miR-4726-3p, hsa-miR-802, hsa-miR-497-5p, hsa-miR-3680-5p, hsa-miR-377-5p, hsa-miR-6883-5p, hsa-miR-7844-5p, hsa-miR-4719, hsa-miR-3689c, hsa-miR-5047,
hsa-miR-190a-3p, hsa-miR-522-5p, hsa-miR-3689d, hsa-miR-455-3p, hsa-miR-4531, hsa-miR-526a-5p, hsa-miR-766-3p, hsa-miR-196a-3p, hsa-miR-95-5p, hsa-miR-4524a-5p, hsa-miR-27a-3p, hsa-miR-92a-3p, hsa-miR-550b-2-5p, hsa-miR-4676-5p, hsa-miR-16-5p, hsa-miR-93-5p, hsa-miR-6893-5p, hsa-miR-874-5p, hsa-miR-548at-5p, hsa-miR-646, hsa-miR-212-5p, hsa-miR-363-3p, hsa-miR-4801, hsa-miR-1238-3p, hsa-miR-505-3p,
hsa-miR-1915-3p, hsa-miR-564, hsa-miR-6516-5p, hsa-miR-30e-5p, hsa-miR-1976, hsa-miR-567, hsa-miR-1229-3p, hsa-miR-4537, hsa-miR-770-5p, hsa-miR-7854-3p, hsa-miR-6764-5p, hsa-miR-4662a-5p, hsa-miR-3925-3p, hsa-miR-6864-3p, hsa-miR-939-3p, hsa-miR-7108-5p, hsa-miR-1285-3p, hsa-miR-215-5p, hsa-miR-6851-5p, hsa-miR-513b-3p, hsa-miR-1285-5p, hsa-miR-6514-3p, hsa-miR-6860, hsa-miR-500a-5p, hsa-miR-5571-3p,
hsa-miR-122-3p, hsa-miR-519d-3p, hsa-miR-222-3p, hsa-miR-30a-5p, hsa-miR-571, hsa-miR-367-3p, hsa-miR-517-5p, hsa-miR-96-5p, hsa-miR-7975, hsa-miR-493-3p, hsa-miR-221-3p, hsa-miR-5011-5p, hsa-miR-192-5p, hsa-miR-503-5p, hsa-miR-6507-5p, hsa-miR-1909-3p, hsa-miR-4279, hsa-miR-6841-3p, hsa-miR-34a-5p, hsa-miR-6086, hsa-miR-6819-3p, hsa-miR-4798-3p, hsa-miR-1301-5p, hsa-miR-520c-5p, hsa-miR-1271-3p,
hsa-miR-142-3p, hsa-miR-30c-5p, hsa-miR-5702, hsa-miR-1273h-5p, hsa-miR-1227-3p, hsa-miR-3187-5p, hsa-miR-616-5p, hsa-miR-4639-3p, hsa-miR-6811-3p, hsa-miR-6083, hsa-miR-3163, hsa-miR-5690, hsa-miR-6872-3p, hsa-miR-6722-3p, hsa-miR-6074, hsa-miR-655-3p, hsa-miR-18a-5p, hsa-miR-7106-5p, hsa-miR-3149, hsa-miR-6858-3p, hsa-miR-7851-3p, hsa-miR-466, hsa-miR-651-3p, hsa-miR-4684-5p, hsa-miR-1323,
hsa-miR-3198, hsa-miR-222-5p, hsa-miR-4491, hsa-miR-6779-5p, hsa-miR-6727-3p, hsa-miR-214-5p, hsa-miR-3190-5p, hsa-miR-199a-5p, hsa-miR-708-5p, hsa-miR-329-3p, hsa-miR-4735-3p, hsa-miR-149-5p, hsa-miR-374c-5p, hsa-miR-4267, hsa-miR-1270, hsa-miR-4321, hsa-miR-526b-3p, hsa-miR-4722-3p, hsa-miR-620, hsa-miR-1304-3p, hsa-miR-940, hsa-miR-6849-3p, hsa-miR-30b-3p, hsa-miR-520g-5p, hsa-miR-15a-5p,
hsa-miR-342-3p, hsa-miR-6747-3p, hsa-miR-218-5p, hsa-miR-548ar-3p, hsa-miR-8485, hsa-miR-139-3p, hsa-miR-519c-5p, hsa-miR-5189-5p, hsa-miR-6808-5p, hsa-miR-7156-3p, hsa-miR-586, hsa-miR-514b-5p, hsa-miR-7847-3p, hsa-miR-410-3p, hsa-miR-513c-5p, hsa-miR-3613-3p, hsa-miR-219a-1-3p, hsa-miR-921, hsa-miR-933, hsa-miR-708-3p, hsa-miR-3934-5p, hsa-miR-518d-5p, hsa-miR-3160-3p, hsa-miR-1224-3p, hsa-miR-4666a-5p,
hsa-miR-4763-3p, hsa-miR-6818-5p, hsa-miR-764, hsa-miR-4789-3p, hsa-miR-561-3p
